Organism: Danio rerio
Source: FishEnrichr library Phenotype GeneRIF Predicted zscore
Set type: genes predicted for the term from their co-expression with genes already linked to it

Genes (77):
- col18a1a (collagen type XVIII alpha 1 chain a)
- cemip2 (cell migration inducing hyaluronidase 2)
- dbx1b (developing brain homeobox 1b)
- cav3 (caveolin 3)
- ybx1 (Y box binding protein 1)
- hsp90aa1.1 (heat shock protein 90 alpha family class A member 1, tandem duplicate 1)
- fzd7a (frizzled class receptor 7a)
- prim1 (DNA primase subunit 1)
- gpib (glucose-6-phosphate isomerase b)
- meis3 (myeloid ecotropic viral integration site 3)
- chrnd (cholinergic receptor nicotinic delta subunit)
- unc45b (unc-45 myosin chaperone B)
- flncb (filamin C, gamma b (actin binding protein 280))
- ssrp1a (structure specific recognition protein 1a)
- gli2b (GLI family zinc finger 2b)
- col4a6 (collagen, type IV, alpha 6)
- mylpfa (myosin light chain, phosphorylatable, fast skeletal muscle a)
- ptch2 (patched 2)
- dtnba (dystrobrevin, beta a)
- stac3 (SH3 and cysteine rich domain 3)
- arf1 (ARF GTPase 1)
- smo (smoothened, frizzled class receptor)
- actc2 (actin, alpha, cardiac muscle 2)
- wls (Wnt ligand secretion mediator)
- tnnt3a (troponin T type 3a (skeletal, fast))
- yap1 (Yes1 associated transcriptional regulator)
- lrrc39 (leucine rich repeat containing 39)
- lfng (LFNG O-fucosylpeptide 3-beta-N-acetylglucosaminyltransferase)
- akt2 (AKT serine/threonine kinase 2)
- cdh2 (cadherin 2, type 1, N-cadherin (neuronal))
- isl2a (ISL LIM homeobox 2a)
- panx1a (pannexin 1a)
- paics (phosphoribosylaminoimidazole carboxylase, phosphoribosylaminoimidazole succinocarboxamide synthetase)
- ewsr1a (EWS RNA binding protein 1a)
- hoxc9a (homeobox C9a)
- ajuba (ajuba LIM protein)
- mybpc2b (myosin binding protein Cb)
- amotl2a (angiomotin like 2a)
- smyhc1 (slow myosin heavy chain 1)
- tnni2a.4 (troponin I type 2a (skeletal, fast), tandem duplicate 4)
- igf2bp1 (insulin like growth factor 2 mRNA binding protein 1)
- frem1b (Fras1 related extracellular matrix 1b)
- fbl (fibrillarin rRNA 2'-O-methyltransferase)
- dla (deltaA)
- gatm (glycine amidinotransferase (L-arginine:glycine amidinotransferase))
- mef2ca (myocyte enhancer factor 2ca)
- jam3b (junctional adhesion molecule 3b)
- neurog1 (neurogenin 1)
- smyd1b (SET and MYND domain containing 1b)
- tmod4 (tropomodulin 4 (muscle))
- rock2a (rho-associated, coiled-coil containing protein kinase 2a)
- znf503 (zinc finger protein 503)
- ngs (notochord granular surface)
- rapsn (receptor-associated protein of the synapse, 43kD)
- smarca4a (SWI/SNF related BAF chromatin remodeling complex subunit ATPase 4a)
- vangl2 (VANGL planar cell polarity protein 2)
- gspt1l (G1 to S phase transition 1, like)
- atp1a2a (ATPase Na+/K+ transporting subunit alpha 2a)
- gja2 (gap junction protein, alpha 2)
- cxcl12b (C-X-C motif chemokine ligand 12b)
- selenoh (selenoprotein H)
- sae1 (SUMO1 activating enzyme subunit 1)
- plod1a (procollagen-lysine, 2-oxoglutarate 5-dioxygenase 1a)
- ascl1b (achaete-scute family bHLH transcription factor 1b)
- actn3a (actinin alpha 3a)
- hoxd4a (homeobox D4a)
- col4a5 (collagen type IV alpha 5 chain)
- cdkn1ca (cyclin dependent kinase inhibitor 1Ca)
- pard6gb (par-6 family cell polarity regulator gamma b)
- ttk (ttk protein kinase)
- ephb4b (eph receptor B4b)
- dld (deltaD)
- lamb1a (laminin subunit beta 1a)
- frem3 (Fras1 related extracellular matrix 3)
- tnnt2c (troponin T2c, cardiac)
- id1 (inhibitor of DNA binding 1, HLH protein)
- gpc4 (glypican 4)

Gene list: cardiac muscle cell myoblast differentiation
